Childhood Diffuse Large Cell Lymphoma
Homo sapiens, Harmonizome dataset DisGeNET Gene-Disease Associations

Link: https://www.disgenet.org/browser/0/1/0/C0278840
Set type: disease
Association: gene-disease associations curated from genetic association studies
Measurement: genetic association by data aggregation from genome-wide association and other genetic association studies

Genes (35):
- BCL6 (BCL6 transcription repressor)
- PRDM1 (PR/SET domain 1)
- RTEL1 (regulator of telomere elongation helicase 1)
- UHMK1 (U2AF homology motif kinase 1)
- TYMS (thymidylate synthetase)
- MS4A1 (membrane spanning 4-domains A1)
- KRT20 (keratin 20)
- TP53 (tumor protein p53)
- BCL2 (BCL2 apoptosis regulator)
- TP73 (tumor protein p73)
- MTAP (methylthioadenosine phosphorylase)
- MSH2 (mutS homolog 2)
- CD14 (CD14 molecule)
- SLC7A4 (solute carrier family 7 member 4)
- ABCB1 (ATP binding cassette subfamily B member 1)
- IGH (immunoglobulin heavy locus)
- PIM1 (Pim-1 proto-oncogene, serine/threonine kinase)
- MYC (MYC proto-oncogene, bHLH transcription factor)
- CDK4 (cyclin dependent kinase 4)
- BCL3 (BCL3 transcription coactivator)
- STAT3 (signal transducer and activator of transcription 3)
- TBC1D9 (TBC1 domain family member 9)
- CDKN2A (cyclin dependent kinase inhibitor 2A)
- CCND1 (cyclin D1)
- CD19 (CD19 molecule)
- PDLIM7 (PDZ and LIM domain 7)
- MLH1 (mutL homolog 1)
- SELL (selectin L)
- REL (REL proto-oncogene, NF-kB subunit)
- PAX5 (paired box 5)
- ITGAX (integrin subunit alpha X)
- MME (membrane metalloendopeptidase)
- ARHGAP24 (Rho GTPase activating protein 24)
- TNFRSF8 (TNF receptor superfamily member 8)
- CDK2 (cyclin dependent kinase 2)
